Organism: Homo sapiens
Source: Harmonizome dataset GWASdb SNP-Disease Associations
Set type: disease
Association: gene-disease associations by manual GWAS curation
Measurement: genetic association by data aggregation from genome-wide association and other genetic association studies

Genes (24):
SPSB1, ASTN2, HLA-DRB1, MECOM, TRDN, NTNG1, OR2L13, TSBP1, BMPER, ACTG1, LOC100129620, FBLN1, LRRC7, HUNK, ATP2B4, PARD3, PLCG2, RAI14, KMT5C, FGD6, EYA2, NEDD4, SLC24A3, LGMN

Set: anthrax disease
A primary bacterial infectious disease that results_in infection located_in skin, located_in lung lymph nodes or located_in gastrointestinal tract, has_material_basis_in Bacillus anthracis, transmitted_by contact with infected animals or animal products, transmitted_by airborne spores or transmitted_by ingestion of undercooked meat from infected animals and has_symptom skin ulcer, has_symptom nausea, has_symptom poor appetite, has_symptom bloody diarrhea, has_symptom fever or has_symptom shortness of breath. (Human Disease Ontology, DOID_7427)
Link: http://jjwanglab.org/gwasdb/gwasdb2/gwasdb2/go_trait/DOID:7427
